# Myelofibrosis

Organism: Homo sapiens
Source: Enrichr library Rare Diseases GeneRIF ARCHS4 Predictions
Set type: genes associated with a disease
Resource: https://www.ncbi.nlm.nih.gov/gene/about-generif

Genes (200):
ABCC1, ACSL1, ADAM8, ADCY7, ADGRE2, ADGRE5, AMPD3, ANXA11, AOAH, AP5B1, APOBR, AQP9, ARAP1, ARHGAP27, ARHGAP31, ARHGAP4, ARHGEF2, ARRB2, BCL3, C5AR1, CCR1, CD4, CD68, CEBPB, CHPF2,
CHST11, CHST15, CSF2RB, CTDSP1, CTSS, CTSZ, CYTH1, CYTH4, DENND5A, DHX58, DNM2, DOCK2, EFHD2, EHBP1L1, EHD1, ELF4, ELL, EMILIN2, EML3, FBRS, FCGRT, FERMT3, FGR, FMNL1, FOSL2,
FURIN, GAK, GBP2, GMIP, GNAI2, GPR84, GPSM3, GRAMD1A, GRK2, GRN, HCK, HCLS1, HELZ2, HLA-A, HLA-E, ICAM1, IFNGR2, IGF2R, IL10RA, IL17RA, IL4R, ISY1-RAB43, ITGAX, KHNYN, KLF13,
LAMP1, LAPTM5, LCP1, LCP2, LGALS9, LILRB2, LILRB3, LITAF, LRP10, LYN, MAN2B1, MAP2K3, MAP3K3, MAPKAPK2, MCL1, METRNL, MGAT1, MOB3C, MSN, MVP, MX2, MYH9, MYO1G, MYO9B, N4BP1,
NADK, NCF2, NCKAP1L, NFKB1, NFKB2, NINJ1, NLRC5, NOD2, NUCB1, OGFR, OSCAR, PACSIN2, PARP10, PFKFB3, PICALM, PIK3AP1, PIK3R5, PILRA, PIM3, PLAUR, PLCB2, PLEKHM2, PLEKHO1, PLEKHO2, PLXND1,
PML, PNPLA6, PPM1M, PPP1R18, PPP6R1, PRKCD, PTPN1, PTPRJ, RAB35, RAB5C, RAPGEF1, RASA3, RELB, RELT, RHOG, RIN3, RIPK1, RNF19B, RPS6KA1, SBNO2, SH3BP1, SIGLEC9, SIRPA, SLC15A3, SLC6A6,
SMAP2, SPHK1, SPI1, SQOR, STAT5A, STAT6, STK40, STX11, STXBP2, SUN2, TAP1, TBC1D2B, TBXAS1, TCIRG1, TEP1, TFE3, TGFB1, TGOLN2, THEMIS2, TICAM1, TLN1, TLR2, TLR4, TLR8, TMBIM1,
TMEM127, TNFAIP2, TNFRSF14, TNFRSF1A, TNFRSF1B, TNIP1, TOM1, TPP1, TRAF1, TRAPPC10, TRIM25, TYK2, TYMP, UNC13D, UNC93B1, VASP, VSIR, WAS, WDR1, WDR81, WIPF1, ZC3H12A, ZDHHC5, ZNFX1, ZYX
